Set: BASOPHIL PERCENTAGE OF WHITE CELLS
Species: Homo sapiens
Database: Enrichr library GWAS Catalog 2025
Set type: genes mapped to variants associated with a trait
Resource: https://www.ebi.ac.uk/gwas

Genes (122):
ABCC1 ABCC5 ACKR1 ACSL5 ACVR2A AFF1 AFF2 AGTRAP AHI1 APBB1IP ARFRP1 ATP8B4 BCL2 BCL6 BIN2 CA5A CCR3 CDA CDK6 CEBPD CEBPE CHD1 CHD7 CHORDC1 CKAP4
CLC CNTN4 CPNE5 CRBN CREB5 CTSB CTSC CXCL2 CXCL6 DAP DEFA1 DEFA1B DEFA3 DEFA4 DPP8 DSTYK DTHD1 DYRK1A EIF4G3 FAM53B FBXL18 FCGR2A FCGR2B FCGR3A FCGR3B
FGFR1OP2 FIRRM FUT6 GALC GANC GFI1B GLCCI1 GMIP GRIP1 GSE1 HELB HIP1 IKZF1 IL18RAP IL5RA IL7R IQGAP1 KCNJ15 KIAA0930 KRI1 L3MBTL3 LARP4B LBP LPO LYST
MCM4 MEF2A MICA MPO MYB NAA30 NCLN NFKB1 OLFML2B ORAI3 P2RY2 PACC1 PADI4 PAQR5 PHACTR1 PHTF1 PIK3R2 PLCL2 PPP5C PRAM1 PRTN3 PTPN7 RAD51B RASGRP4 RASSF1
REEP3 RUNX1 RYR1 S100A9 SELL SFN SH2D3C SLC15A4 SLC36A1 SLC45A3 SPRED2 SPTBN1 STIM1 TENT5A TMCC2 TMEM229B TRIM49D1 UMAD1 WDR26 YWHAB ZFPM1 ZYX
